# Age-associated B cell, Spleen

Organism: Mus musculus
Source: CellMarker 2.0
Tissue: Spleen
Condition: normal

Marker genes (3):
- IFNγ: experiment (PMID 34080972)
- Il10 (interleukin 10): experiment (PMID 34080972)
- TNFα: experiment (PMID 34080972)

Papers: Latent gammaherpesvirus exacerbates arthritis through modification of age-associated B cells. eLife 2021 (PMID 34080972)
